Kinase: TEK (TEK receptor tyrosine kinase)
Species: Homo sapiens
Database: KEA3, PIPs library
Content: binding partners predicted by PIPs

Interacting proteins (46):
- AXL (AXL receptor tyrosine kinase)
- BCAR1 (BCAR1 scaffold protein, Cas family member)
- BTK (Bruton tyrosine kinase)
- CBL (Cbl proto-oncogene)
- CBLB (Cbl proto-oncogene B)
- CD247 (CD247 molecule)
- CRKL (CRK like proto-oncogene, adaptor protein)
- CSF1R (colony stimulating factor 1 receptor)
- CSK (C-terminal Src kinase)
- CTLA4 (cytotoxic T-lymphocyte associated protein 4)
- CTTN (cortactin)
- FLT1 (fms related receptor tyrosine kinase 1)
- GRAP (GRB2 related adaptor protein)
- IL2RB (interleukin 2 receptor subunit beta)
- INSR (insulin receptor)
- ITK (IL2 inducible T cell kinase)
- JAK2 (Janus kinase 2)
- KIT (KIT proto-oncogene, receptor tyrosine kinase)
- KLK3 (kallikrein related peptidase 3)
- LCP2 (lymphocyte cytosolic protein 2)
- MAPK3 (mitogen-activated protein kinase 3)
- PDGFRA (platelet derived growth factor receptor alpha)
- PDGFRB (platelet derived growth factor receptor beta)
- PECAM1 (platelet and endothelial cell adhesion molecule 1)
- PIK3R2 (phosphoinositide-3-kinase regulatory subunit 2)
- PRKCE (protein kinase C epsilon)
- PTK2B (protein tyrosine kinase 2 beta)
- PTPN2 (protein tyrosine phosphatase non-receptor type 2)
- SH2B3 (SH2B adaptor protein 3)
- SH2D1A (SH2 domain containing 1A)
- SH2D2A (SH2 domain containing 2A)
- SH3BP2 (SH3 domain binding protein 2)
- SHC3 (SHC adaptor protein 3)
- SKAP2 (src kinase associated phosphoprotein 2)
- SOS1 (SOS Ras/Rac guanine nucleotide exchange factor 1)
- STAT1 (signal transducer and activator of transcription 1)
- STAT3 (signal transducer and activator of transcription 3)
- STAT5A (signal transducer and activator of transcription 5A)
- STAT5B (signal transducer and activator of transcription 5B)
- SYK (spleen associated tyrosine kinase)
- TRPV4 (transient receptor potential cation channel subfamily V member 4)
- TYK2 (tyrosine kinase 2)
- VAV1 (vav guanine nucleotide exchange factor 1)
- WAS (WASP actin nucleation promoting factor)
- WASL (WASP like actin nucleation promoting factor)
- ZAP70 (zeta chain of T cell receptor associated protein kinase 70)
